Organism: Homo sapiens
Source: Rat Genome Database disease ontology annotations
Evidence codes: EXP inferred from experiment; IAGP association of genotype and phenotype; ISO sequence orthology

Genes annotated directly (3):
- SOX10 (SRY-box transcription factor 10): IAGP PMID:9462749
- EDNRB (endothelin receptor type B): ISO PMID:21915282
- EDN3 (endothelin 3): EXP from CTD PMID:17516928

Disease: Waardenburg Syndrome Type 4
Identifier: DOID:9005027
Synonyms: Hirschsprung disease with pigmentary anomaly; Waardenburg-Hirschsprung disease; Waardenburg-Shah syndrome; WS4
Parent terms: is a pigmentation disease; is a Hirschsprung's disease; is a Waardenburg syndrome
Child terms with annotated genes: Waardenburg syndrome type 4A (1); Waardenburg syndrome type 4B (1); Waardenburg syndrome type 4C (1)
